Organism: Mus musculus
Source: Alliance of Genome Resources disease annotations
Evidence codes: IEA electronic annotation

Associated genes (5):
- Fdps (farnesyl diphosphate synthetase): implicated via orthology, IEA based on FDPS (Hsa)
- Mvd (mevalonate (diphospho) decarboxylase): implicated via orthology, IEA based on MVD (Hsa)
- Mvk (mevalonate kinase): implicated via orthology, IEA based on MVK (Hsa)
- Pmvk (phosphomevalonate kinase): implicated via orthology, IEA based on PMVK (Hsa)
- Slc17a9 (solute carrier family 17, member 9): implicated via orthology, IEA based on SLC17A9 (Hsa)

Disease: porokeratosis
A heritable disorder of faulty keratinization characterized by the proliferation of abnormal clones of KERATINOCYTES and lesions showing varying atrophic patches surrounded by an elevated, keratotic border. These keratotic lesions can progress to overt cutaneous neoplasm. Several clinical variants are recognized, including porokeratosis of Mibelli, linear porokeratosis, disseminated superficial actinic porokeratosis, palmoplantar porokeratosis, and punctate porokeratosis.
Identifier: DOID:3805
Synonyms: disseminated superficial actinic porokeratosis; linear porokeratosis; palmoplantar porokeratosis; punctate porokeratosis
Parent terms: is a keratosis; is a Genetic Skin Diseases
